Gene list: arachidonic acid monooxygenase activity
Species: Homo sapiens
Database: Harmonizome dataset GO Molecular Function Annotations 2015
Description: Catalysis of the incorporation of one atom from molecular oxygen into arachidonic acid and the reduction of the other atom of oxygen to water. (Gene Ontology, GO_0008391)
Link: http://amigo.geneontology.org/amigo/term/GO:0008391
Set type: molecular function

Genes (16):
CYP2A13, CYP2A6, CYP2A7, CYP2B6, CYP2C18, CYP2C19, CYP2C8, CYP2C9, CYP2D6, CYP2E1, CYP2F1, CYP2J2, CYP2S1, CYP4A11, CYP4F12, CYP4F2
